# abolished actin fusion focus assembly

Organism: Schizosaccharomyces pombe
Source: PomBase single-locus phenotype annotations

A cellular process phenotype in which actin fusion focus assembly does not occur. An actin fusion focus normally forms during mating at the site where the two cells will fuse.

Genes whose perturbation gives this phenotype (1):
- fus1 (formin Fus1): fus1delta (deletion, microscopy) PMID:41335110; fus1delta (deletion, microscopy) PMID:34382996; fus1delta (deletion, microscopy) PMID:25825517; 1 more

Identifier: FYPO:0004804
Synonyms: abolished actin fusion focus formation; actin fusion focus assembly abolished
Parent terms: is a abnormal actin fusion focus assembly
